H1R.p
Caenorhabditis elegans, Alliance of Genome Resources curated wild-type expression

Posterior daughter cell of H1R, fuses into postembryonic large hypodermal syncytium hyp7.

Identifier: WBbt:0004646
Parent terms: is a hyp7 precursor cell

Genes expressed here (1):
- lon-3 (Cuticle collagen lon-3): (Nematoda Life Stage, in situ reporter) PMID:12019225
